beta-1,3-galactosyltransferase activity
Homo sapiens, Harmonizome dataset GO Molecular Function Annotations 2025

Catalysis of the transfer of a galactose residue from a donor molecule to an oligosaccharide, forming a beta-1,3-linkage. (Gene Ontology, GO_0048531)

Link: http://amigo.geneontology.org/amigo/term/GO:0048531
Set type: molecular function
Association: gene-molecular function associations from curated gene annotations
Measurement: association by literature curation

Genes (15):
B3GNT6, B3GNT7, B3GNT3, C1GALT1C1, B3GALT1, B3GALNT1, B3GNT4, C1GALT1, B3GNT8, B3GALT5, B3GNT5, C1GALT1C1L, B3GALT2, B3GNT2, B3GALT4
